Gene list: GOBP_NEGATIVE_REGULATION_OF_FIBROBLAST_MIGRATION
Species: Homo sapiens
Database: MSigDB 2026.2.Hs, GO biological process
Description: negative regulation of fibroblast migration
Exact source: GO:0010764

Members (10):
- ARHGAP4 (Rho GTPase activating protein 4)
- CYGB (cytoglobin)
- FGF2 (fibroblast growth factor 2)
- HAS1 (hyaluronan synthase 1)
- HYAL2 (hyaluronidase 2)
- ITGB1BP1 (integrin subunit beta 1 binding protein 1)
- MACIR (macrophage immunometabolism regulator)
- MIR19A (microRNA 19a)
- MIR19B1 (microRNA 19b-1)
- RAC1 (Rac family small GTPase 1)
